# xylulose catabolic process

Organism: Homo sapiens
Source: Gene Ontology annotations
Aspect: biological process
Evidence codes: TAS traceable author statement

The chemical reactions and pathways resulting in the breakdown of xylulose, the ketopentose threo-2-pentulose.

Genes annotated directly (1):
- XYLB (xylulokinase): involved in, TAS PMID:9763671

Identifier: GO:0005998
Synonyms: xylulose breakdown; xylulose catabolism; xylulose degradation
Parent terms: is a xylulose metabolic process; is a pentose catabolic process
